Organism: Mus musculus
Source: Rat Genome Database disease ontology annotations
Evidence codes: IAGP association of genotype and phenotype; ISO sequence orthology

Genes annotated directly (13):
- Acta1 (actin alpha 1, skeletal muscle): ISO from ClinVar PMID:25741868
- Ascc1 (activating signal cointegrator 1 complex subunit 1): ISO from ClinVar PMID:25741868
- Ccdc78 (coiled-coil domain containing 78): ISO from ClinVar PMID:25741868
- Chrnd (cholinergic receptor, nicotinic, delta polypeptide): ISO from ClinVar PMID:25741868
- Dnm2 (dynamin 2): IAGP from MouseDO; ISO from ClinVar PMID:16227997
- Fhl1 (four and a half LIM domains 1): ISO from ClinVar PMID:25741868
- Klhl31 (kelch-like 31): IAGP from MouseDO
- Mtm1: IAGP from MouseDO; ISO from ClinVar PMID:10063835
- Pln (phospholamban): IAGP from MouseDO
- Ryr1 (ryanodine receptor 1, skeletal muscle): ISO from ClinVar PMID:16199547
- Tor1aip1 (torsin A interacting protein 1): ISO from ClinVar PMID:25741868
- Trip4 (thyroid hormone receptor interactor 4): ISO from ClinVar PMID:25741868
- Ttn (titin): ISO from ClinVar PMID:17576681

Further genes annotated to more specific terms (8):
Cyp1b1 Capn3 Bin1 Flna Map3k20 Speg Myf6 Mtmr14

Disease: centronuclear myopathy
A congenital structural myopathy characterized by abnormally located nuclei in skeletal muscle cells. The nuclei are located in the center of the cell, instead of their normal location at the periphery.
Identifier: DOID:14717
Synonyms: centronuclear myopathies; MTM1; myotubular myopathies; myotubular myopathy; myotubular myopathy 1
Parent terms: is a congenital structural myopathy
Child terms with annotated genes: autosomal recessive centronuclear myopathy (6); autosomal dominant centronuclear myopathy (7); centronuclear myopathy X-linked (1)
